Organism: Homo sapiens
Source: ChEA3 tissue library, ovary
Content: genes co-expressed with the factor in samples of this tissue

Co-expressed genes (300):
PSMC1P6, FKBP4P7, OR4K3, RPS4XP4, MTCYBP11, RABEPKP1, OR8A2P, RP11-475I24.7, ABC7-481722F1.1, RP11-96L14.8, RP11-528A10.1, MTCO1P54, RP1-20N18.4, RP11-497J7.2, GS1-388B5.4, ASS1P4, BNIP3P20, NEU2, IPPKP1, RP11-349A22.2, SPMIP9, PES1P1, DNM1P30, OR6N1, ABCD1P4,
KRT19P3, DUX4L34, RP4-614C10.5, LMAN1L, RP11-12M9.3, RP11-638L3.4, RP11-545A16.3, KCNK16, PABPC1P13, OR5L1, AC079781.8, OPN1MW, HSDL1, OR11Q1P, RP11-440I14.4, RP11-640N20.6, RP11-74E24.2, CHRNA3, AC017104.4, OR1F12P, RP5-988G15.1, ARHGAP36, RCC2P5, EIF4BP8, CTD-2550O8.7,
PROKR1, IGSF21, ANKRD54P1, RBPMS2P1, RP11-298C3.2, RP11-529H20.3, RP11-1166P10.6, NACA2, LRIT2, ERICH4, PLN, AC020983.5, ARL2BPP3, RP11-356O24.1, CACNG2, H2BC16P, PPP1R26P4, MRPL9P1, RP11-261C10.7, ACP7, RP11-167N4.5, PCGF6, RP11-434I12.5, GS1-590J6.2, TUBBP6,
UNGP3, ADH5P3, RP11-402P6.9, RP11-292B8.2, ZC2HC1A, AC004899.3, MAPK14, PRSS40A, GRIN1, COMMD5, TSPY5P, AUH, RP11-30M20.1, TPT1P12, RAB5B, IGKV1D-12, NARS1P2, TSGA10IP, FAM186B, CEACAMP11, RPL26P19, SLC25A1P3, RPL19P20, AC125238.3, MICOS10-NBL1,
BRINP1, RP11-128B16.5, FAM222A, AC068491.3, RSBN1L, VPS50, RPL7P22, AMZ2P1, FCER2, UBE2QL1, MAPK8IP2, RP11-552J9.14, CTRB2, RP11-345J4.3, TPRN, TRGV9, RP11-820K3.2, EIF4A2P5, RP11-109P14.2, PSAT1P4, NANOGP7, ALG1L2, TMEM74B, HSFX2, OR8B3,
RLN1, KLK2, AC000077.2, RP4-791K14.2, LARP1BP2, FTLP10, RP11-76E16.2, HOXC4, TMBIM7P, AC090283.3, CH17-125A10.1, C5AR2, ETV7, DDX3P3, CDCP2, PRAMENP, TMEM231, RPL5P1, FAM24A, IL40, RPGR, ZNF677, TAAR8, LPAR5, ZKSCAN7,
OR4A21P, RBM8B, RP11-402L1.12, CD300LG, ST3GAL1P1, NOTO, RP11-10D7.5, BRD7P6, FMN1, RNF113B, HAND2, CERKL, FOXA1, FAM234A, AC136289.1, RP11-54D18.2, RP11-347C12.3, PKD2, RP11-390K5.1, DNAAF6, RP11-56P9.10, POLR2J4, HSPB9, CRX, REG4,
ZBTB4, AL353662.1, RP3-382I10.3, KRT18P16, RAB15, ZNF100, YBX1P4, CA8, NLK, RPL34P26, SAMD13, EPHA6, OR9G9, CDH26, GARIN5A, RP3-359N14.1, IGSF1, RP11-81A22.5, PPARGC1B, RP11-644F5.15, RP11-542C16.2, RNFT2, RP11-434D2.9, AC064836.3, RP11-214N16.2,
CTB-60B18.23, SETDB1, LYPLA2P2, RP11-56P9.8, TRIM56, TNR, APPBP2, PRUNE1P1, RP11-164C12.1, IGKV2OR22-4, ALOXE3, LTO1, ARMC3, PPIAP13, PRR9, BLACE, PPP6R1, HNRNPA1P62, SYBU, PGGT1BP1, MEF2A, ST8SIA3, AC002985.3, CH17-60O17.7, SETD3,
CCL15, CCNB3P1, DLGAP4, CNPY4, ARID5A, ABC7-42418200C9.1, NDUFB1, RP11-86K22.1, CWF19L1, WDR31, LEMD3, RP11-798K23.3, RGS9, SUPT16HP1, DMAC2L, RP11-73M18.11, SMIM31, FRMD3, FBXO48, A4GALT, TMEM209, INKA2, SGO2, AC023271.1, PSMA5,
OR4F16, OR4F29, NMUR1, EBPL, SOST, SHH, TIMM9, DAGLA, LHX5, MRPS23, GTF3C3, BKGD, TMIE, ISCA2, MTND3P2, AGAP13P, SLC25A44, ABCG4, RPL35P9, RAD54L2, FAM74A4, RWDD4P1, SALL4P2, C22orf15, PPFIBP2,
PNPT1, FTCDNL1, FEZ1, SLC33A1, TRIM61, CTA-351J1.1, CEACAM19, ADGRF2P, MGC2752, RPS4XP6, CUL1P1, ZNF879, CTD-2542C24.2, FOXD4L6, RPS3A, CEP41, QRSL1, UPK2, SLC30A5, IQSEC3, PCCB, CTD-2272G21.2, ZNF32, ZNF626, KRT80

Transcription factor: ZNF485 (zinc finger protein 485)
